Organism: Homo sapiens
Source: ChEA3 tissue library, endocrine glands
Content: genes co-expressed with the factor in samples of this tissue

Co-expressed genes (300):
ST18, LRRC37A5P, CCDC170, PIH1D2, RHOXF2B, AC009967.3, RPS3AP46, CCNI2, TDRD12, ST20, SEZ6, HNRNPA1P3, C16orf54, PCDHB1, CDIN1, AC005154.7, ZNF688, LRRN4CL, IRAK4, CAPN12, TMEM78, RP5-1063M23.3, TMC2, TP53AIP1, DCD,
RRN3P3, RPL21P18, SENP2, CNR2, UBE2D4, TTC7B, AC005251.3, ODAD3, LRTM1, KRT26, ADD2, PPP3CA, SIX3, AMER2, AP006285.1, AP006285.2, CTB-50L17.14, MS4A2, ZNF333, BPIFB1, FCF1, RP11-730A19.5, RPGRIP1, RP4-775C13.1, RNFT2,
APOBEC3D, GTPBP8, AKR1B10, RPL7AP14, PLAG1, MTCO1P11, RP11-1348G14.1, HOATZ, CDHR4, PKD1L2, LCMT2, SKA1, KCNJ3, PLEKHA3, ARID3A, RP11-713H12.1, ELMOD1, ADRA1A, DAAM1, TIMM50, LSM6, CSMD1, CTD-2206N4.4, CCDC15, ZNF558,
RP3-499B10.3, RASGRP4, ZNF716, SOX11, NEUROD2, OR4L1, CYP4F30P, CRB1, KARS1P3, AC006499.6, SERPINB13, MTND2P31, SLC60A2P1, RP11-452N17.1, UGT1A4, CACNA1A, CDKL4, RP5-1121H13.1, ZNF835, KIRREL2, NDUFV3, EML6, TRAPPC4, TNFSF13B, NMD3,
PTPN2, THEMIS, TMEM105, ASMT, MRPS23, RP11-179A10.2, COMMD1, AL645728.1, GP5, TREX1, SPATA4, AC012454.4, RBFOX3, PDGFA, FGF8, KLLN, CHAD, PMP2, ATRIP, ZNF699, RP11-577H5.5, KRT42P, PIP5KL1, NAT16, ABCC6,
RND1, PHACTR1, MYO15A, DPP6, HS3ST1, CTD-3088G3.8, KBTBD2, DACT3, SNX15, B3GALT1, SRPK3, C11orf98, PPM1N, PRRT2, B3GNT7, AC006509.7, PTGR3, TBP, USP8, RP11-113I24.1, PCDHGA10, SCYL3, GBP1P1, RP11-343C2.9, RPGRIP1L,
ARRB1, BRICD5, LPAR4, RP11-93O17.2, CASK, PPIL4, MED19, LRRC36, FAM124A, FRMPD3, MTHFD2P1, COX7B, HEPACAM, MTND4LP30, ZNF362, SLC6A14, RPS6P20, FCHO1, GFOD1, MARVELD2, RAB12, TCTN2, ZNG1E, CRABP2, OLAH,
DAND5, ZFP64, GPM6A, MIXL1, BNIPL, RP11-613M5.2, CNOT11, NOVA1, SHH, DNMT3A, PCDHGA6, NKX3-1, SCIN, RP11-628J14.1, SCN2B, INPP5F, ZNF280B, RSRC1, GABRA3, PEX26, ZNF302, APBA3, IL5RA, CTD-2521M24.4, LDLRAD2,
ZNF70, WDR31, GLB1L3, RAB2B, EEF1AKMT3, CRIPT, NCALD, CARMIL1, ZNF286B, TTI2, SLC25A48, ST8SIA1, CEACAM5, BTN3A2, KARS1, MX2, VNN2, RP13-93L13.2, COG8, NOX4, SLC3A1, CEP44, GVQW1, AP1M1, ZNF568,
SENP5, SNRPG, RP11-354K4.1, ZNF561, TMEM106A, KCNK6, RP11-302B13.5, ME2, BMPR1B, SLITRK5, RPS6KA6, PDILT, ANKDD1A, CHST12, TFAP4, LRRC69, ACAA2, RP11-2I17.1, KIF18A, VIPR2, RPSAP48, FANCD2, BEST1, RP11-154D6.2, MSR1,
FAM76A, AC004953.1, MAST3, LAIR1, UPK3BL1, MTFMT, ERCC4, ZNF419, NCDN, TMEM91, TCAF2, NOG, MPLKIP, UBE2Q2P1, THAP6, ABHD18, KBTBD12, USP27X, EFCAB11, GMFB, ZNF611, FAM171B, NABP1, DDX19A, SFI1,
APOL2, PDCD6IPP2, SFXN5, NEK10, MED14, RP11-407P2.1, PGA3, KLF2P4, ASAH2B, AGBL5, NTNG1, SLC30A7, USP6NL, ZC3H8, RRAS, CNDP1, NEK5, PGBD4, NEUROD1, KAT7, ANKRD44, FGF23, AGBL3, CROCCP3, CEBPA

Transcription factor: TBR1 (T-box brain transcription factor 1)
